Organism: Homo sapiens
Source: Enrichr library PhenGenI Association 2021
Set type: genes mapped to variants associated with a trait
Resource: https://www.ncbi.nlm.nih.gov/gap/phegeni

Genes (89):
- LINC01250 (long independently transcribed non-coding RNA 1250)
- PM20D1 (peptidase M20 domain containing 1)
- LETR1 (lymphatic endothelial transcriptional regulator lncRNA 1)
- MAFB (MAF bZIP transcription factor B)
- TAF1B (TATA-box binding protein associated factor, RNA polymerase I subunit B)
- LINC01257 (long independently transcribed non-coding RNA 1257)
- KIF26B (kinesin family member 26B)
- MTMR12 (myotubularin related protein 12)
- PWRN2 (Prader-Willi region non-protein coding RNA 2)
- EID3 (EP300 interacting inhibitor of differentiation 3)
- MAF (MAF bZIP transcription factor)
- PER3P1 (PER3 pseudogene 1)
- NDN (necdin, MAGE family member)
- DKK3 (dickkopf Wnt signaling pathway inhibitor 3)
- LINC02393 (long independently transcribed non-coding RNA 2393)
- LOC102723706
- BRINP3 (BMP/retinoic acid inducible neural specific 3)
- LUZP2 (leucine zipper protein 2)
- SMUG1P1 (single-strand-selective monofunctional uracil-DNA glycosylase 1 pseudogene 1)
- KCTD9P6 (potassium channel tetramerization domain containing 9 pseudogene 6)
- AUTS2 (activator of transcription and developmental regulator AUTS2)
- PPP4R3A (protein phosphatase 4 regulatory subunit 3A)
- DCLK2 (doublecortin like kinase 2)
- HSPE1P1 (heat shock protein family E (Hsp10) member 1 pseudogene 1)
- OR52I2 (olfactory receptor family 52 subfamily I member 2)
- STMN2 (stathmin 2)
- BMAL1 (basic helix-loop-helix ARNT like 1)
- HSPE1P20 (heat shock protein family E (Hsp10) member 1 pseudogene 20)
- RPL7P13 (ribosomal protein L7 pseudogene 13)
- MIR548BA (microRNA 548ba)
- MYT1L-AS1 (MYT1L antisense RNA 1)
- TSKS (testis specific serine kinase substrate)
- FSTL4 (follistatin like 4)
- AKTIP (AKT interacting protein)
- BICRA (BRD4 interacting chromatin remodeling complex associated protein)
- GRM8 (glutamate metabotropic receptor 8)
- RPS9P4 (ribosomal protein S9 pseudogene 4)
- LOC101927421 (uncharacterized LOC101927421)
- IGBP1P5 (IGBP1 pseudogene 5)
- MIR4275 (microRNA 4275)
- MICAL2 (microtubule associated monooxygenase, calponin and LIM domain containing 2)
- PDZD2 (PDZ domain containing 2)
- ACAA2 (acetyl-CoA acyltransferase 2)
- RPL26P5 (ribosomal protein L26 pseudogene 5)
- RASSF10 (Ras association domain family member 10)
- PTCHD1 (patched domain containing 1)
- RPL31P9 (ribosomal protein L31 pseudogene 9)
- DYNLRB2 (dynein light chain roadblock-type 2)
- MIR1289-2 (microRNA 1289-2)
- HSPA8P8 (heat shock protein family A (Hsp70) member 8 pseudogene 8)
- CYP2D6 (cytochrome P450 family 2 subfamily D member 6 (gene/pseudogene))
- CYP2C9 (cytochrome P450 family 2 subfamily C member 9)
- CUX1 (cut like homeobox 1)
- REPS1 (RALBP1 associated Eps domain containing 1)
- WBP2NL (WBP2 N-terminal like)
- OR11L1 (olfactory receptor family 11 subfamily L member 1)
- GAPDHP71 (glyceraldehyde-3-phosphate dehydrogenase pseudogene 71)
- CBX4 (chromobox 4)
- RPL37P6 (ribosomal protein L37 pseudogene 6)
- EGFLAM (EGF like, fibronectin type III and laminin G domains)
- CYP2C115P (cytochrome P450 family 2 subfamily C member 115, pseudogene)
- BPNT2 (3'(2'), 5'-bisphosphate nucleotidase 2)
- LOC101928491 (uncharacterized LOC101928491)
- ACVR1 (activin A receptor type 1)
- UPP2 (uridine phosphorylase 2)
- NRG1 (neuregulin 1)
- PARVA (parvin alpha)
- HNRNPA1P46 (heterogeneous nuclear ribonucleoprotein A1 pseudogene 46)
- SLC26A9 (solute carrier family 26 member 9)
- PHACTR1 (phosphatase and actin regulator 1)
- C11orf40 (chromosome 11 putative open reading frame 40)
- RPL31P39 (ribosomal protein L31 pseudogene 39)
- MYL10 (myosin light chain 10)
- TRPM3 (transient receptor potential cation channel subfamily M member 3)
- ADGRD1 (adhesion G protein-coupled receptor D1)
- OSMR (oncostatin M receptor)
- DSEL (dermatan sulfate epimerase like)
- RORC (RAR related orphan receptor C)
- SEPTIN3 (septin 3)
- YWHAQ (tyrosine 3-monooxygenase/tryptophan 5-monooxygenase activation protein theta)
- CSMD2 (CUB and Sushi multiple domains 2)
- TRIM58 (tripartite motif containing 58)
- CAP2 (cyclase associated actin cytoskeleton regulatory protein 2)
- CHST11 (carbohydrate sulfotransferase 11)
- CBX8 (chromobox 8)
- LINC01122 (long independently transcribed non-coding RNA 1122)
- NSG2 (neuronal vesicle trafficking associated 2)
- LOC102723722 (uncharacterized LOC102723722)
- DGCR5 (DiGeorge syndrome critical region gene 5)

Set: Serotonin Uptake Inhibitors
